Organism: Danio rerio
Source: Alliance of Genome Resources disease annotations
Evidence codes: IEA electronic annotation

Associated genes (1):
- fbxo38 (F-box protein 38): implicated via orthology, IEA based on FBXO38 (Hsa)

Disease: autosomal dominant distal hereditary motor neuronopathy 6
A distal hereditary motor neuropathy that has material basis in heterozygous mutation in the FBXO38 gene on 5q32.
Identifier: DOID:0111210
Synonyms: DHMN2D; DISTAL HEREDITARY MOTOR NEURONOPATHY 2D; distal hereditary motor neuronopathy, Harding type IID; distal hereditary motor neuronopathy type 2D; distal hereditary motor neuropathy, Harding type IID; distal hereditary motor neuropathy type IID
Parent terms: is a autosomal dominant distal hereditary motor neuronopathy
